ME3 (malic enzyme 3) (part 3 of 4)
Homo sapiens, TFLink, small- and large-scale evidence

Targets, continued:
FBN3, CYP24A1, GET1, FRMD6, SP7, HDAC5, HOXD13, SMIM20, HGSNAT, LAS1L, OCRL, SP2, LAMA3, SLC38A7, VAX2, DAPK3, RALGAPA1, ACTN3, INTS1, FBXO42, SETBP1, GTF2IRD2, SOD2, ERBIN, CNBP,
ASCC2, RASA4, TBC1D16, CCNB3, BEST1, CEPT1, ORC1, CFAP251, BEST3, B3GAT2, FZD1, HPS3, MISFA, SAPCD2, PXT1, RABGAP1L, DCAF1, FGFRL1, HYDIN, CHKB-CPT1B, SLC35A2, CCL15, GPATCH3, JUN, USP1,
PLEKHG1, ADIPOR1, ENO4, NUDCD2, PCBP3, CHTF8, CITED1, ECI1, GPANK1, RUVBL1, GK5, FN3K, SAMD12, EIF2AK4, LUZP2, SIPA1, STOML1, KHSRP, CFL2, CENPK, POLR3H, PATL2, PCCB, SPIN4, CORO2A,
HEXD, ZNF223, SEC22A, PTPRD, TMEM106C, POLL, HSPB8, BACE2, TCF7L2, YIPF3, CRAMP1, LRRC61, UBIAD1, OPN3, ARRDC1, CIRBP, HUS1, TMEM175, SMPD2, MAGEA6, ARHGAP42, EGFR, RUBCN, MAD2L1, RPAIN,
JUND, BPNT1, NCAPH2, UBXN2B, TENM2, TUFM, CEP135, MKS1, RDH10, RHPN1, HMGCL, SLC25A44, TP53INP1, COPS8, DNAH12, PPARD, RC3H2, REEP6, LCN12, FLNA, HIBCH, DHX29, CCDC106, HMGCS1, SEC61A1,
METTL3, ABCB8, NDUFA7, HSPA6, ACP6, CPSF1, ACSS2, HTRA2, MLYCD, SRP19, COA6, LINC02693, ALG12, TSNAXIP1, BUD31, ZNF500, ISOC2, EXOSC7, APMAP, UTP15, FAM3C, MAML1, ICAM5, TLR5, HOMER2,
GRK6, RABGAP1, GRAP2, RBIS, SOS1, ALG13, GCGR, ARSG, C1QTNF6, KIF26A, RASL11A, GAPT, SETMAR, PRAC1, STN1, NEK9, MMEL1, ALOX5, SMAD9, PRDM6, TCF3, TMEM54, RAB9B, NSMCE1, TBC1D20,
RTRAF, TMEM223, ELAVL1, TNKS, GSDMA, FHOD3, CCDC40, CNPY4, C2orf92, LPGAT1, UBA52, MRPS35, FUBP1, HOXA6, SEMA6A, SPRY1, SLCO4A1, LCMT1, UBAC2, C5orf34, CCR3, KHDC4, CFAP144, GABRA2, NTHL1,
NFIA, NCOA3, SLC39A11, ZRANB2, COL26A1, SCRN2, KCNV1, COPS2, B4GALNT4, ZNF280B, KDM8, EID1, RBM26, HAUS8, NKD2, ASAP2, GAPVD1, MSTO1, DDX27, SPIN2B, CAMK1, FERRY3, BLTP3A, MRPL39, FAM91A1,
CDKN2C, RNF115, RPL10, LASP1, NEIL1, MRPL48, AQP11, OST4, ETV1, HMX3, WDTC1, TGFBR2, DCAF8, NIN, RBPJ, CREBBP, CDK8, FOXM1, SURF1, FMO5, HLA-DMA, ERVK3-1, ESCO1, POLQ, PGD,
XPA, MTRNR2L11, GNRH1, FBN2, RFNG, WDR55, ACTA2, PODNL1, ENOX1, SNU13, PSMD2, ARAP1, E2F4, CIRSR, BAIAP3, CDC42BPB, DUSP11, SUSD5, BPTF, NUFIP1, AARS2, ALG1L1P, OAZ1, SERTAD3, IQCH,
KCTD7, TCEA3, PRR12, ALYREF, RANBP10, DYNC2I2, ZNF562, IFI44L, PTPRR, IRAK4, HSPBAP1, PANX2, DNASE1L1, FBF1, ZBED5, TCIRG1, FEN1, EEF1AKMT4-ECE2, BLTP2, SACK1H, SURF2, POMGNT1, TP53BP2, SLC60A1, SSU72,
KICS2, RAB7A, ADGRV1, KLK4, ISG15, SLC3A2, VPS9D1, TVP23C, C6orf52, MGAT5, CENPV, TXNIP, RALGPS2, WASL, CFAP119, IKZF4, DTX2, SELENBP1, MSL3, GSTM3, NUMB, ZFYVE26, MAST2, SNAP91, C2orf42,
RDM1, SCNN1B, ERBB2, MT-ND4, UNKL, RAB11A, GPHN, PDE4A, LHFPL1, TMEM41B, NAP1L4, SYT9, SCAF4, EYA1, VPS25, IPO11, INSIG1, MZB1, UBE2L6, ATAD1, MATR3, TMEM39A, AGFG2, HESX1, RPL35,
G3BP2, METTL14, RPL36A, SYT17, CCDC32, BLM, IREB2, MAPK8IP1, H2AC21, ARFGAP1, ARL2-SNX15, ATF6B, EIF3H, PCYT1A, SEMA3G, TMEM260, KCTD2, GYS1, GXYLT1, MRPL53, VPS54, ANXA10, SPRY3, STK17B, CACNA1G,
ZNF169, RAP1GAP2, PDK2, EGFL7, ATAD2, OVOL2, DNAJC10, CACFD1, DAPK2, RAPGEFL1, IFT27, DENND4B, PRDM4, TBC1D10A, EGR2, SYNCRIP, SLC38A1, CCDC71L, MKKS, ITGB8, RNF217, COL14A1, SWAP70, RBM10, CAMLG,
BAHD1, ATP2A2, TRBV6-6, SYT6, RICTOR, SPPL3, NAA25, LPCAT1, TNRC6C, THNSL1, RECQL, METTL8, ADRA1B, ANKMY1, DNAAF19, SLC38A6, HDAC3, HK2, TAX1BP3, LRRC41, PTPN6, DDO, MTPN, SYT7, EFCAB6,
KBTBD4, CD99, SLC25A35, NIPAL2, VWCE, LRSAM1, PTRHD1, RCOR3, FBXO31, CDIN1, WWP1, SIRAL1, BUD23, DYNC1I1, ZNF584, ELOVL7, JUP, SNX12, TPR, HRAS, CNGA4, PIK3R3, HECW1, GTSE1, TEX9,
EIF2B1, PARN, PDLIM1, DNAJB14, H2AC18, SCAF8, CDKN2A, LHFPL6, CCDC167, GMPPB, HELT, ZNF417, MTSS2, GPR152, WDFY3, TNS2, CES2, BBOF1, SCN1B, SHROOM2, LZTR1, ZC3H4, MKRN1, DAPK1, EIF3D,
LAMP3, STAM, PPIL6, NUP50, CEP120, CSF1, KIF14, ATP5MC3, CEP295, EMB, DBNDD1, KCNJ5, JADE3, ZBTB44, RNASEH2C, LSR, PLAGL2, PGLYRP2, LRIF1, KIF15, SNIP1, NEO1, GSTCD, TBCEL, SETD1A,
BATF2, GDF5, ABAT, MND1, MAP3K13, RCAN3, FMC1, STAU2, FBXO10, PDS5B, TEX261, DDR2, ENAH, SDC1, ZNF791, PPP1R1A, MROH8, COX7B, DBX2, TMEM116, LMBRD1, ZNF747, ABHD5, TNIP1, DCBLD1,
AP4B1, ZFYVE16, RNF125, EML1, ENTPD8, SIRT5, GPER1, BTBD10, MTFMT, PARP11, H2AC14, NOTUM, LRRC63, DCBLD2, CREBL2, ALDH16A1, ATP5MF, P2RX5, SEPTIN9, UBE2R2, DDX56, IL5, HMGN1, ENO1, CABP4,
TOP6BL, RIPK2, SINHCAF, PHF8, ZDHHC9, MYO10, TMEM59L, KANK1, KLLN, PARP8, C10orf143, CUL4A, MTIF2, RBM5, EPS8, CEP192, ARPC5L, GFM2, SLC22A10, SYTL4, EML3, TRIM45, PPP1R18, ZC2HC1A, SRPX,
NSMCE3, NDUFA13, SNRNP70, SPNS1, SLC4A1AP, ADCK2, RSRP1, SLC1A4, FASTKD2, PNKP, EHBP1, RAD18, RHOBTB2, RAB10, NAB1, NUF2, KLF4, MMP16, METTL2A, ZNRF1, LEPROTL1, DUSP19, SAT2, ASPHD2, PCDHGA10,
NR1D1, VPS26B, CLK1, BMERB1, RALY, VPS28, GLIPR1L2, FLT4, CD9, CLN6, TBCCD1, ADORA2B, TTI2, SRRT, FRMPD2, ACOXL, AGTRAP, TASP1, ENTPD7, RHOH, SH3TC1, ZSCAN22, PABPC4, SETD9, FBXW7,
DNAJC11, SUV39H1, OMG, FNTB, DNAJB12, FLOT2, MMS22L, WDR1, RNF139, CNN2, USE1, SEC11A, BSPRY, RUSF1, KLHL22, NEDD4L, POLR3GL, VAMP7, RCHY1, CDH1, VEPH1, UGGT2, ZCCHC2, WDR73, GPRIN2,
ALG1, NPPC, AP1G2, AJM1, VHL, SPAST, PNPLA6, IGF2BP3, ADORA1, ZNF428, ZNF354A, INTS8, NPTN, TMEM108, IL18R1, TSLIG1, NSUN5, HIBADH, PRRT4, PTBP2, DCAF6, XPO4, ZFP14, KCNJ11, DDOST,
GCNT2, ATP1B1, IMP4, IFIH1, NOAZFP, LAMC1, UROS, TRIM7, ACHE, PRICKLE2, MRPL9, ZNF654, CEP350, FHIP1A, LARS1, CTSC, SELENOI, ZNF211, NOP14, TOMM70, RPE65, SCYL2, NGFR, USP8, MRPS10,
SERBP1, IFNAR1, H6PD, MAGI3, FGFR1, TBC1D31, LRATD2, DOK5, RLF, IL5RA, CEP41, SLC35B2, TYW1B, TPRKB, RPS19BP1, PRELID3A, TIPE3, UQCC3, C1orf35, CNTLN, R3HDM2, NAPB, TMEM50A, ACVR2B, TWF2,
SAR1B, CMSS1, FARSA, FAM174C, EXOSC3, C6orf120, RAB36, RPRD2, ZNF879, FAM177B, MANBAL, COP1, CGRRF1, MRPS5, PHRF1, ARHGEF2, MB21D2, PCDHGA3, EML5, RNASEK, TICRR, WBP1, KRTCAP2, PHKB, ZNF777,
POLR3D, ACADM, WDR27, NUB1, ITPKB, PPP6R1, BRSK2, PLEKHA7, TSPAN7, TMEM184B, TTLL7, RECK, FOXC1, CDK5RAP1, HIC1, CFAP69, AGBL4, RAB4A, MTMR12, RAB1A, C3orf38, SDHD, FAM168B, ZNF709, DYRK1A,
TXNRD2, TIMP2, ZNF285, GASK1A, ADH5, NSD2, C12orf57, ALOXE3, YBEY, GAREM1, CCDC82, ELOVL4, MIDN, WDR6, STXBP4, RPS12, ZMYND8, GNAI3, PDK3, SEC24B, OSBP2, NEK5, UBE2V2, NT5C1A, MOCOS,
GDF10, FAAP24, CEBPZ, ZC3H12A, TMEM70, HIVEP3, TIAM2, CDCA7, SFXN1, ARL6IP5, CD2BP2, CACNG4, RHOQ, PTPRM, ACSS3, CHST9, ATXN10, ANO6, C9orf72, CT62, NOL11, YPEL2, U2AF2, CRYBG1, STRN,
SRSF4, RASGEF1A, GLUL, ZSCAN26, SNX18, RTF1, SYDE2, SLC10A7, ZPR1, INPP5E, SH3BGR, WWOX, TMEM61, TRNAU1AP, CCT5, DPY19L4, FRMD4B, PPARG, TAF10, RASSF9, OXCT1, ZNF532, EED, SIDT2, L2HGDH,
TRPM2, YIPF5, PPFIBP2, NLRP7, RESF1, ADSL, ELOB, MLKL, FAM222B, ACTR1B, LURAP1L, ARHGEF11, SEC23B, ANGEL2, ZNF529, SLX4, SYNJ2, KBTBD8, CHURC1, TEAD1, IMMT, ZNF440, CCNG2, NRXN3, PTDSS2,
GLB1, CCSER2, PXMP2, MLLT10, CTU1, NEFL, KCMF1, ZNF865, PADI2, RALGAPB, GSTA4, C9, MFN1, SMG6, SLC25A37, CYP20A1, PREB, CFAP96, RYR3, INSIG2, JMJD1C, DLGAP1, PTER, ETV3, CORO7-PAM16,
UBXN8, PDHA1, DNAJC9, ESYT3, FAM120B, MEGF8, AMIGO1, MCCC1, SPIN3, CFDP1, ANKRD22, EEF1E1, CHD1, ZNF586, CHCHD5, AMBRA1, BRD9, HASPIN, EHD4, NPM3, TCFL5, LIMD1, TMED9, DNMBP, PROSER2,
IDH3A, PLCB4, ERG28, BEND6, PLEKHA1, ZNF143, GRIK4, TOB2, ZNF597, CCAR2, BRD1, ZNF774, DLK2, TMEM65, LRIG1, LTO1, ZBTB43, MARCHF9, TNFRSF10A, RCN2, CD68, SMAD7, KDM4B, UFD1, NRARP,
RGCC, WDR11, PCLO, MYO9A, UQCRH, VRK2, TEFM, ZNF625-ZNF20, PLA2G4B, MRPS15, BPGM, USP48, MSH6, ECHDC2, CRISPLD2, KHK, GSTO1, PPP2R3A, FGF12, COQ8B, GCH1, ZNF707, NUP98, REPIN1, INIP,
ASNS, CD44, TTC21B, TMED10, GADD45A, GOT2, CAMK2N2, SEZ6L2, GAS6, MED17, MPP4, SRPRA, GPALPP1, ALAD, NDEL1, PRKCI, RASGRF1, DSTN, KCP, UNK, SLC27A3, RPP38, CIAO2B, MARS1, VIPAS39,
DDAH2, TMEM170A, KIF13B, CPE, NIF3L1, PIWIL4, FAM193B, RPS6KB1, TMEM167A, ANKRD54, DEF8, RABEPK, ROBO3, NFATC1, FGF9, UMODL1, TJP2, MAP3K10, C9orf152, DTNBP1, NKX6-1, RABIF, MTX2, ANP32B, BORCS5,
UBE2G1, ANXA5, VPS8, RAC3, ZC4H2, GOLGB1, UQCRB, PPM1L, CFAP53, CUL2, HELLS, FAM241B, ZNF281, PCM1, RBM38, ATL3, ZNF136, NECAB2, TP53, ZNF16, JOSD1, PHKG2, HADHA, DDX41, IL17RA,
HYOU1, FAM174A, PDLIM2, FICD, PMEPA1, SETD7, SP6, GMPR2, CYB5B, KLHL17, FOLR2, NANP, ST3GAL4, ATM, TPM4, LCA5L, ZKSCAN3, CCNC, DCAF12, ZNF668, CCDC183, MECOM, STX10, MDFIC, RREB1,
SMAGP, IDH3B, LAMTOR1, GPR157, AP5M1, TSSC4, PAX9, TMEM253, PEX12, LUZP1, PTPN11, NABP2, CC2D2B, ARID2, ACTR3, ZNF420, PROSER1, NUP107, CREBZF, ZNF365, LDLRAD3, CXorf58, DAG1, KDM1A, SLC19A2,
LTN1, ZSCAN5A, FLVCR1, TANGO2, DACH2, BUB1, CAMKK1, RTL8C, WDR48, MACROD2, MGMT, DUSP10, PGF, ESR2, IFT20, OPLAH, GEMIN4, CCT4, EPB41L1, MAGEE1, RANGAP1, H2BC14, PLEKHB1, ARMC9, DENND1B,
TBC1D2, SEPTIN4, INTS15, ADAMTS18, PIMREG, COBL, LYPD5, TBC1D24, ZFAND2A, UMAD1, LOC102724594, IER5, C1orf21, P3H2, CADM4, RASSF7, UBE2L3, KDM6A, ZBTB17, NDRG3, TSEN34, PYM1, TOPBP1, IQSEC1, RCC1,
HOXA9, CDK14, ARMC2, PNRC2, CTNNA2, UCHL1, APLF, FEZ1, STARD10, TDRD3, SH3BP5, SPAG7, OPHN1, TNC, MAPKAPK3, SPSB2, POLR2J3, POU3F2, CAPRIN2, TP53I13, ISLR2, PNCK, MTG2, CLMB, MARK1,
DHX36, BAALC, KCNF1, INAFM1, PGBD1, KIF18B, BIRC5, DNM1L, SIX3, PPP1R35, KPNA5, TRIM69, UNC5C, RTN4IP1, METAP1D, PAPSS2, TESK2, CDKN1A, MLXIPL, ZNF749, GASK1B, TBC1D30, ZNF124, ACSM1, EPB41L3,
MTERF1, ZNF391, USP33, TRPS1, CDS1, MESP1, SNX8, RECQL5, BRME1, CHD8, DECR1, MKRN3, PRR13, RAB11FIP5, SFT2D2, NR2F6, CDKL3, CDC23, LTBP2, HS3ST5, MRPL22, ARHGEF17, UQCC5, SH3BGRL2, EEF1A1,
FBXO8, ZHX1-C8orf76, ZNF575, PLXDC1, C15orf61, IFT46, COG6, TMEM51, AASS, PALD1, TOR1B, CSGALNACT1, CETN2, ANKS3, TMEM196, PFN1, MRPL15, BTBD6, C12orf42, CPPED1, TMEM35B, SLC30A3, STX6, MORF4L2, CFL1,
ZNF347, FOXP2, RNF215, ZNF846, MC3R, SNX6, SS18, HNRNPR, AKAP9, HLCS, ANP32A, SPIDR, CGGBP1, DCAF15, MYOM2, BRINP3, DPY19L3, RIOX2, PSMG1, NFYA, FOXRED1, MED22, RRAGA, COMMD8, TBC1D2B,
NDUFB5, FANCD2, TCHP, CEP44, ZSCAN2, TMEM177, HEBP1, ADAM33, CAMK1D, PCSK7, LZTS2, CBR1, ERAP2, PIP5K1A, BRF1, BAG3, ZNF264, IVL, ENTR1, CDH11, KLHL27, ACSF2, GPM6A, THBS3, PLCE1,
LRRC37B, TOP1, DCAF11, PMAIP1, NHSL3, ST8SIA3, EFL1, MINDY1, FGF22, SPATA24, PRDM15, ZBTB21, ZNF816, EIF4EBP1, ENKD1, PIP5KL1, MBD2, ZNF287, MAGEA12, ZKSCAN7, IRX4, TNFAIP8, ZNF273, DOT1L, GALNT12,
TMEM33, PSMD6, AMZ2, LTC4S, FBXO45, GNPTAB, FOXO4, TMCO4, DNAAF6, S100A2, STAT6, CKAP2, MSL2, HELZ2, FBXO41, NUP153, USO1, PCGF2, MYRIP, HDAC11, FAM120A, UHRF2, SEMA7A, TMPRSS11E, NAALADL2,
NOL3, MTNAP1, SLC46A2, PAK4, PKD2L2, PPIL4, FASTKD5, ALG10, ATXN7L3B, DARS1, BSG, PLA2G4F, KRTAP27-1, THBD, TRAK1, PCGF5, IFIT5, TMEM129, USP2, NTPCR, JAM3, PCDHGA7, RSBN1, TMEM217, NFIC,
SOWAHA, GALNT11, MIS18A, TRNT1, GMCL1, TRAPPC2, MGRN1, PDHB, BRAP, ATP6V0B, PARG, RCAN2, SLC36A1, MESD, MST1, GDPD1, AHRR, PTTG1IP, KHDRBS3, MMP25, SNRNP25, GOLGA8M, CERS5, EEF1G, MCM3AP,
MRPS27, CFAP57, PCTP, TMEM198, SLIT2, RANBP1, MAPK14, ABHD15, FKBP8, JPT1, THAP6, CACNB3, SLC18B1, CLDN6, ARIH2OS, NCBP1, SYF2, CYFIP1, HACD3, SLC6A1, HSD17B10, LRFN2, INKA2, OSBP, DOK6,
TYW5, OTX1, WDR64, BRD2, TACC2, FNBP4, SLC39A13, PSMD10, HSD17B7, ARFGEF2, AGK, NUMBL, TAF13, DNAI7, ZNF585B, DCLRE1A, NEURL2, CD320, SLC5A1, MAPT, TMEM105, LSM5, BMAL2, MRPL35, HMGB3,
OTUD5, CUL7, H2BC5, IFT80, PABPC1L, ZNF84, EIF4H, PGR, HSD3B1, KLHL11, FRA10AC1, CCDC51, PIGO, EGFLAM, ELMOD1, RFX6, PTTG1, PAFAH1B2, PSMA5, GAS2L3, MORN2, COX20, FBXL15, KHDRBS1, MAX,
SPACA5, EFCAB7, ZNF225, LDHD, CPNE9, ZFPL1, UBE4A, CEP104, PIGN, ARHGAP45, DRC10, KMT2D, HPCAL1, SEC14L1, MEGF9, BCL2L1, GRK3, TM6SF1, ST3GAL5, HSH2D, CPQ, ZNF704, STEAP2, HMGN5, SPX,
TMEM87A, MIMS1, PGAM5, MARCHF5, EMP2, CTPS2, LAMA1, ANKRD44, ALDH6A1, KPNB1, RAB37, HDHD2, ZBTB4, CDK13, TBC1D10B, KRT10-AS1, SRRM3, IFIT3, PPP6R2, NSFL1C, NDUFS4, UPF3B, ACADS, ABI1, IRX5,
FRRS1, KCNC1, ZNF74, RARS2, GMFB, DMXL1, SMKR1, MGAT4A, HSD17B2, ROGDI, LMNB1, SLC29A2, TBL3, KDELR3, INSYN2B, CSNK1G3, ALS2, INSYN2A, SPINK2, KANSL3, NFE2L2, FZD5, UBXN2A, NDST4, ZCCHC8,
THEM6, MAN2A2, MED12L, EXOC1, CENPC, TUBGCP5, SLC37A1, PSMD7, TM2D3, FLRT3, BARX2, SLC7A6, QRICH1, HTRA1, SLC50A1, GPATCH8, NSMF, WBP11, SNRNP200, ZMYM5, LIN54, MAPK8IP3, STK16, RPRM, ATP1B3,
ASB5, GNG10, BZW2, CEP70, BLZF1, ZNF511, PPP2R3B, CD83, ZNF385D, ARMC1, RGS6, TBC1D9B, RPE, EMC3, ERLIN2, OXNAD1, ABCA7, ARPC4, PRAME, CPS1, DVL1, NAA80, ITGAV, RTEL1-TNFRSF6B, SPTBN4,
KLF9, TSPAN31, TRIM66, RFX7, TOM1, TRPM1, FSTL3, ZNF507, HDAC9, GOLGA1, SMARCD2, CPNE5, MGAT1, ZYG11A, ZMIZ2, RIOK2, SELENOH, PKHD1L1, THRB, WLS, TXN, DPP4, NUDT7, MINDY2, SLC16A6,
NIPSNAP1, TOX4, TLE1, CSRNP1, TRAPPC2B, N4BP2L2, MAP3K6, CSNK1G1, CISD3, HSP90AA1, KASH5, PTH, EIF4G3, TMPRSS11D, MECR, URB2, TMEM52, PLCG2, CDC42EP3, BIRC6, MFAP3, DCTN2, PIM3, RPP40, NAA60,
TUBG1, MARCHF2, LRRC8D, UQCC1, ARID1B, SMIM10L1, URI1, EPDR1, C1orf74, ANAPC13, FKSG59, MACF1, MTCH1, FOXF2, IVNS1ABP, PIP4K2C, PCDHB9, SYTL1, ANKRD9, TAPBP, CCNK, DHRS13, NICOL1, ZBED3, IPO8,
BCHE, ATP10A, HADHB, SLC39A2, APOD, ADNP, SLC27A5, AVEN, ADORA2A, TRMT1L, EIF3G, SEPTIN2, MCAT, EPHB1, SLC41A2, PSMG2, KANK2, TMEM184A, SDR39U1, TMPPE, ZER1, IFT70A, CNTN1, MDH1B, THAP9,
WDR54, CTDSP1, GSTK1, CARMIL3, ARHGEF7, CASP10, GNAS, ASH2L, TIMM22, NETO2, SPR, PPP1R27, LRRC56, BCL9L, AACS, PUM1, ATP5MC1, DRG1, CSTF2T, TMED7, ACAT2, EPM2AIP1, TFB2M, XKRX, PHKA1,
CLASP1, COMMD6, WDR26, PTRH2, PPP2R2A, AP5Z1, DNAH17, HIGD2A, RNF224, RMDN2, TOR2A, ZDHHC2, EBF2, TXNDC15, DPYD, TNFRSF12A, SERTAD4, TRIM11, KLHL23, UBL4A, INSR, SLC25A19, UNC13D, MEX3C, DXO,
CPEB3, ATF2, IRAG2, TPP1, PLPP5, TMEM106B, MED11, GAPDH, CCDC43, KDM5D, ARHGDIG, COLGALT1, CARS2, SH2D3C, BCOR, SRI, MT1X, FOXF1, NAB2, XRN1, TENT5C, TMEM14B, PIGS, GGCT, PEX11G,
EPRS1, DCTN3, SAP130, ZBTB35, SLC66A3, TACC1, TIMM8B, TOMM6, TKFC, LPCAT4, IPPK, TRAPPC6A, BCAS3, LBH, TOX, WNT5B, TMEM182, UGT3A2, CDCP1, AFDN, ANGEL1, ZNF239, UIMC1, HCRTR1, TMEM79,
ADARB1, CIZ1, VEGFB, PTS, SLC35D2, SLC7A2, NOCT, NCAPD3, RAET1G, SNAP47, SUSD6, TLL2, ZNF514, UTP11, CHRDL1, GNPDA1, RNASE12, SPATA13, SCO2, REP15, BAX, TP53I3, KRTAP10-7, ENTREP2, SPOCK1,
CFAP298-TCP10L, CINP, UBE2Q2, NPR3, KLHL21, HSD17B4, KANTR, CDHR2, PRAC2, RAB18, IGF2R, FAM124A, PEX39, GAS7, MTX1, CASTOR2, KIF23, GNB5, VSIG10, LYRM9, SKAP2, SMC3, ACAT1, SLC35E4, COX8A,
MTFP1, RXYLT1, PITPNB, ME1, C19orf53, TMEM18, FAM168A, ZNF888, ATG10, OGG1, DERA, TNFRSF11B, SLC71A3P, MED20, SH3RF2, PHTF1, CIMIP5, TIGD2, SIRAL2, EPHA10, WDR41, MICOS10, EXT1, RGS17, GTF2B,
UBQLN4, ERLIN1, AGAP2, SMC1A, GREB1, NMI, MLPH, RFC1, DNAI1, C5orf22, ABHD14A-ACY1, RAVER1, ZNF608, DDX52, CASP6, PEX3, CFAP70, COX7A2, GBX2, SERPINB8, RPS13, EIF4G1, CAMK2N1, PUS1, TOR1AIP1,
ABCC10, SOCS6, RHOT1, DUSP1, KLC1, SHLD1, RUNX1, SLC35E2A, FBXO4, STRN3, USF1, GLRB, TMEM229A, TRIM9, TRAPPC12, TXNL4A, SLC27A1, MTRES1, IL15RA, HEATR5B, SMCHD1, DDX42, HLA-B, JARID2, TRIB1,
CADPS2, RPS18, PSMD12, SMG9, SMIM30, GAK, HOXB13, IL36RN, NET1, VASP, ELF1, ANKRD39, CPLANE2, RAB35, DIP2C, CNTN5, SH3BGRL, CHST12, DNAJB1, NACC2, SCNN1A, TLNRD1, SLC25A11, ARMC7, ARHGAP11A,
EMD, RRAGC, DYNC1I2, PAK1IP1, KIFC3, EBF4, PER3, KANSL1, GINS2, MARCKS, SPTY2D1, LIN9, NCAPG2, MMACHC, SETDB2, MAPKAP1, FKBP7, PELI2, TMEM141, INTS5, GPN2, PMM2, POFUT2, SLC30A9, SMYD2,
SAMTOR, ZNF765, FBXO25, RETREG1, PAOX, DHX33, HNF4G, MGAT2, MTSS1, RPL36A-HNRNPH2, MAN2C1, RFX1, IWS1, PPP1R37, UQCRC2, RBM28, GPATCH2, EPB41L4B, SERHL2, KYAT3, KIF3A, GPR37, CNIH4, FANCC, CAMTA2,
SHPK, EPG5, LPIN2, MAT2B, PGM2L1, ARHGEF40, NRG2, RNASET2, SCUBE1, ZBTB45, PDCD10, ERG, TPX2, AARSD1, MAP3K14, ZNF571, CA5B, CENPP, ATP6V1G1, RPL4, GYG1, DHX16, CASZ1, SH3PXD2B, RRAS,
ABI2, EEF1AKMT1, MIIP, HIPK1, TMEM69, LYVE1, VPS35L, MORC4, ADAMTS15, FBXO24, OTULIN, TAX1BP1, RAP2A, SGMS1, FZD6, MRPS23, CHIC1, U2AF1L4, SULT1A1, SHLD3, SLU7, PRRT1, TIPRL, ERH, NGEF,
CMTR2, B4GALNT3, ZNF714, VDAC3, STK35, MTMR14, UBQLN2, DDX23, FOSL1, APBA2, PIN1, NEK4, ELOVL1, PALS2, RNF144A, RNF180, HPN, CD164, CEP170B, CTBP1, ZNF284, CARF, TUB, PPM1N, CP,
TRPC1, PARD6B, UBTF, MAPK6, MEGF10, SMARCA4, TLE6, SENP7, NFATC3, AGXT, FBXO32, DISP3, GOLPH3L, ZNF692, CYCS, NDC80, TXNDC17, NUP43, SEMA4C, GPBP1, ELMOD2, ZNF740, SCGB2B2, LONRF1, ETFB,
GIPC2, PCDHB15, CARNMT1, EPHA2, ZDHHC7, ESRRA, TMEM234, EIF2S2, ZNF462, TOE1, CRKL, ELOA, NMRAL1, RCL1, CPNE8, ERCC8, ZNF746, ZNF558, MRM2, TMEM39B, AGTPBP1, ZNF697, CHAC2, PLAAT3, PHKG1,
MFSD1, FSD1, MED8, CLDN23, TINAGL1, POLK, VXN, MCOLN2, WTAP, ALDH1A3, AFAP1, RPS8, AKAP5, IMPA1, FOXP4, TPRN, DMC1, FAM117B, SLC5A3, ZNF433, AP3D1, TNFRSF21, ATPAF1, CUTA, H2BC26,
FOXK2, FKBP5, SLC12A7, PSORS1C1, NUDT4B, NADK, MCM7, ABLIM2, KCNIP3, PHF21A, KITLG, CARD10, SSX2IP, OBSCN-AS1, ZNF418, PLCD1, ANKRD13B, PDE4D, PRMT7, DTNA, TNIK, ERICH1, STT3B, SMPD1, SAYSD1,
TMEM125, PAFAH2, SCAF11, NDUFAF7, SCFD2, GMNC, EHMT2, ADI1, SSTR2, CAMK2D, TLR1, TRIM33, IRF9, ZNF322, MASP1, ITPKC, ACP2, PRKCZ, GOSR1, MIR1915HG, UCHL3, BCL6, HMGA2, CPNE3, COA8,
STARD5, TUSC3, GGH, MYH10, GLT8D1, LRRD1, DEPTOR, NLRP3, PHACTR2, IRS1, PAK3, AIF1L, FXR1, RAD9B, POLRMT, ARHGAP11B, DGCR2, ERP27, MTRF1, CD99L2, SH3KBP1, TTLL9, NIT2, CDIP1, SIL1,
ACOT9, ARHGAP23, GIMAP2, ARMC10, HAGHL, SUPT5H, SYNE1, HIVEP2, DR1, UBN1, UBE2O, DOCK10, CAPN14, C6orf62, ZNF518A, TADA3, PLEKHG3, JTB, ADRB1, PON2, CCDC175, GYG2, IDI1, ALX4, ZMYM3,
ELMO1, TRIM46, MTERF2, SLC9A7, CNNM3, GAR1, RBM43, PPM1K, ROCK2, ARPIN, TRIM68, RANBP17, RGS19, CFAP97, CTSO, RAD50, IRF2BP2, TMUB2, ZCCHC24, DEMA1, TMEM126A, OPA3, FZD8, PEX13, AIRIM,
TBXAS1, MGME1, HDDC3, AKAP17A, PUS10, JMJD7, VWA1, LRP3, LRP2BP, MBOAT2, ABHD1, TMEM185B, PYROXD1, ZBTB12, MBP, COX17, MID1IP1, BRI3BP, CIB3, PDK1, ANAPC7, PFN2, TM9SF3, LRFN5, PPP2CB,
FBN1, MGAT5B, MYRF, SLC25A21, NDUFA10, DACH1, AIMP1, RTEL1, ZNF555, IFITM2, NAMPT, GOLM1, TMEM238L, GPR161, RPL3, UNC13A, WHRN, RPP30, HOXC12, TSPAN5, CHMP2A, LAMB2, PPP1R13B, SNX33, MOB1A,
EFCAB12, CRELD2, SPA17, TUBE1, NDUFA2, AKIRIN1, ST6GAL1, VTA1, ZNF687, MED19, ARSJ, ZBTB8B, TMEM117, TTC39C, MAN1C1, VWA3B, SWI5, AQP5, PPM1D, SMOX, FGF19, PCNX4, TMPRSS4, USP15, TRIM27,
AMN1, CDCA5, NENF, NAPG, RCBTB2, METTL1, HNRNPH2, PLOD2, ATP6V0A1, ATG4A, INPP4B, IKZF3, CNOT4, GRM2, HNRNPUL2, NRP2, PRAG1, SFMBT2, PABPN1, GRAMD1C, POLE3, RBMX2, SGMS2, SMG5, SKA2,
MRPL52, FAAH, SELENOF, TFG, TRRAP, HSP90B1, NARS1, PCGF1, PDCD5, AKT1S1, RNH1, THADA, SERINC1, THUMPD1, CNTNAP5, JAGN1, SF3B4, TRAJ31, ZNF235, USP7, WDR46, ZKSCAN8, COL6A1, DHX32, FBXL17,
MYADM, CLASRP, STX16-NPEPL1, RLIG1, DNAH5, PSMC5, NYAP1, KCNQ2, XYLB, PXK, EXOC2, RASA1, DEPDC1B, FAM50A, ROM1, CDK5R2, CUEDC1, ATP5MC2, VAT1, RPS4X, RASAL2, CILK1, TM7SF2, FAF2, TMOD2,
ENY2, MARVELD1, PPP4C, RNFT2, SGPP2, CFAP90, MCF2L2, MCRS1, TCP1, SMC2, C8orf34, APH1B, MVB12A, HAUS2, CDK1, OXSM, PTPRS, YY1AP1, BMPR1B, ZDHHC22, MPHOSPH6, ITPKA, SRA1, ARK2C, ECE2,
DOCK3, TMEM229B, EPHX4, PDSS1, NDUFS7, CCM2, NRK, PHKA2, ASCC1, KCTD13, CSK, UBE2Z, NRIP3, VBP1, MIB2, METTL26, DISP2, LYPLA1, C19orf73, TTC13, KCNK10, CDC6, MPDU1, CFAP298, RAB27A,
SLC2A5, GNAI2, RASIP1, KCNC2, C9orf78, ZNF841, PPP1R14B, TRIM37, SCN5A, RNF222, VMA12, TMEM187, CS, LSM10, ARRDC3, SEMA3A, IKBIP, GPR63, REEP5, FRMD4A, ZNF416, RUSC1, ZNF436, ZNF181, POFUT4,
ACOX1, ZIC4, ZNF780A, GPR39, NUDT4, CANX, PPIL1, RAB4B, GDI2, WDCP, RTL8A, BTAF1, SRRD, BTN2A2, ADHFE1, EFHB, CIMIP2C, ZNF41, LACTB2, PKN3, ABCC8, MEX3A, C1orf116, PHF20L1, DNAJC6,
DDX21, ZSWIM6, ZFYVE21, USP34, HS3ST3B1, RGS12, RALYL, LHX9, DHRS12, ZNF543, CATSPERG, ATMIN, CTNS, CTSB, SMARCA1, BCAP31, POM121L2, RFC4, ITLN2, C18orf54, HSBP1L1, MCIDAS, MAFB, ZNF43, RMND1,
GSS, ROMO1, ZNF718, PSMB9, TTK, SLC25A25, C3orf85, GINM1, USP54, COL25A1, EIF3F, B9D1, KIAA0232, POMT2, MICOS13, STMN1, TRIO, USP10, DDX25, PRNP, TLE2, NBPF11, OLIG1, ZSCAN21, RP9,
ACP1, MAN1B1, IYD, MYO15B, RBM14, THAP3, CCDC24, NMT1, TAPBPL, COA1, CRLS1, PGAP4, DUS4L, CA11, PEX10, DAZAP2, SLFN11, NCOA5, KIF16B, PITPNM2, NKRF, ATG7, CORO1A, SIRPA, NCAM1,
POR, DSEL, TESC, EMC1, HERPUD2, TTC7A, FTH1, IDUA, LSM14A, SORBS3, PWWP2A, WDR59, ING4, DGCR6L, SAMD13, PSMA1, TMC4, PRADC1, ATXN2L, CCPG1, TCTN2, BDP1, ZBTB46, RCOR2, UCK2,
NTRK3, NDRG1, TMEM256-PLSCR3, GABRA6, NADSYN1, KCNC4, ZFP2, STBD1, NUP54, CMTR1, USF2, ELL, RPS27L, ZNF813, PTGR3, NOSTRIN, DLGAP4, STK32B, FAM86B2, URM1, CCT7, SF3B1, FBRS, OGFOD3, MZF1,
IFNAR2, IFRD1, SUGT1, PXYLP1, VPS39, FUNDC2, DCAF7, GNPTG, UBE2A, FARP1, RSF1, CRBN, CIC, UVRAG, ZNF226, SEMA3B, CCDC90B, TPMT, ADK, SULT2B1, SLC6A9, GPSM2, PICK1, ARHGAP9, NKX2-2,
TBC1D25, ZNF248, ENOSF1, GOLT1A, EVI5L, SPATA20, MMADHC, ZBTB1, ZMYM2, POGZ, DNAJC14, NR4A1, TLCD4-RWDD3, RRP9, NXPH4, MAZ, RASSF4, PTMS, RSPH4A, MSANTD3, MEX3D, STIM1, LITAF, EVA1C, COA7,
LEKR1, OSGIN1, CNPY3, SPON2, RNF128, ZC3H8, NME9, PSEN1, LMTK1, CIAPIN1, NINJ1, MIPEP, OSBPL8, ARHGEF9, ZBTB41, MEF2A, MRPL14, SWSAP1, CPEB4, MANEA, MTTP, CCDC92, KLC4, NR2C2AP, ARPC1B,
TSTD1, CNTNAP2, MTHFD2, DIRAS2, TRIM13, ATP13A3, MAML2, SELENOP, COX5A, ZFR, DPYSL3, DAGLB, BCAP29, BTBD19, DDX55, TRERF1, ACOT11, DLL4, KANK3, GRB2, IMP3, RNF114, THAP10, CYP46A1, TAF1,
PHACTR1, NDUFAF5, CWF19L2, PRPF38B, APLP1, ZNF195, COMMD1, SLF2, ENPP3, KLHL7, SLC52A2, ATOSA, PPARA, PDE4B, STOML2, TRBV30, NDUFA5, ACKR2, NUBPL, PRDM10, RNF187, DNAJC1, CRIPTO, CFAP68, ZNF675,
NDRG4, ZCCHC14, RPL13A, MED30, SS18L1, LMAN2L, ENKUR, CCNL1, PARP3, YBX1, SLC38A9, MPZL3, LARGE1, EFCAB5, SFT2D3, SYS1, HAX1, TSLIG3A, FZD4, CELF1, HAGH, ARHGEF1, EIF2B3, ADCY9, OCLN,
SERP1, RETSAT, MCM4, CD36, BSN, AMPH, DNAJC4, CACNB2, GPR12, CDC42EP2, CLN5, PBXIP1, LAGE3, ELL2, ERCC5, MRTO4, DIP2B, CHRNB2, COPS7B, DDX60L, MTMR9, CSNK2A1, PTCD2, RHBDD2, THAP4,
MCTP1, ZNF300, TRIM47, CEP19, ANAPC5, SLC39A10, YIPF1, ABHD12, LHPP, TDP1, DIPK1A, NRN1, KBTBD7, TMEM126B, RPS14, NOC3L, ABCB4, HSPB6, ZNF20, TJAP1, TMEM151A, DEGS2, RNF7, UBXN7, RBM24,
TEX264, NAXE, DLGAP2, NT5M, PAPSS1, NSUN2, SPRTN, DHPS, LETM1, NIPA1, PFDN1, SDAD1, YES1, STARD4, TOMM40, PHF23, OSBPL11, STRBP, TPCN2, FBXO22, UXT, RPL23, CENPS-CORT, COPS9, OTUB2,
KDM2B, CYGB, FBXL6, ZDHHC15, NFYC, LSM11, FOXN2, FAM114A2, SEC14L2, ADAT3, TTC23L, GALNT16, CCDC157, NIFK, FHL3, ENDOD1, DENND5B, SETD6, KIR3DX1, CD24, CDK20, QTGAL, CDC25C, DYRK2, MAP2K5,
FOXRED2, BRWD1, CEP112, CCDC61, WARS2, CHTF18, AFG3L2, COQ8A, STAP1, ABHD11, TIMM50, BAP18, SESTD1, UPF2, GTF2H5, TENT5A, PAQR8, DIDO1, MSANTD2, NDUFB4, BET1L, ZNF845, SETX, HINT2, KCTD8,
RPL12, PARP14, CGNL1, TSPYL1, ZNF561, MTMR3, DNAJC25-GNG10, FEV, CDKN1B, TRAPPC6B, SLC14A2, LLPH, TBCD, HDLBP, SLC22A4, GLI3, PIGU, SPOP, HSPA13, TMEFF2, SLC41A3, GNS, PRRT1B, BCS1L, MTMR4,
STXBP1, DDX50, SGPL1, NDUFA8, SNAI2, PRIM1, NPEPPS, PPP1R1B, SLC12A9, ZNF627, CEBPG, PDXDC1, GLG1, SLC2A1, PRRT2, PRRG1, RIMOC1, SMARCAD1, DIAPH2, ELAVL3, TOPORS, PAN2, REPS1, CAAP1, ZNF22,
NOP16, PSMD5, KMT5C, ZNF512, SPCS2, RHOG, EIF4ENIF1, RMDN3, AZIN1, RNF207, CATSPERD, GIT1, PSMB5, TMEM132A, RAG2, C4orf33, TIMM44, CAMK4, ELP4, JPT2, LMBR1L, JAKMIP2, RBM25, TAPT1, HNRNPLL,
TNPO1, UBXN1, EAF1, ST13, DOLPP1, FAF1, ZIC3, ANAPC16, STK4, ADIPOR2, UHMK1, GRK5, SOX5, ZNF182, TRAPPC2L, YIF1A, DNAJC2, FKRP, PNLIPRP3, A1BG, ENOPH1, RNF41, RNF5, PTHLH, N4BP2,
ZNF286B, RSPO3, ANAPC15, HSP90AB1, ZNF573, LMLN, TTLL12, LIG3, PMM1, SUV39H2, RGS9BP, TAS1R1, FRAS1, SRM, NQO1, COG1, AP1AR, FBXO9, SNX19, DIRAS1, ZGRF1, MARK3, UQCC4, ZDHHC4, FRS3,
CHTOP, VAMP2, RBFA, RRP12, POLR1F, HCN2, PRIMA1, FBXL18, SLC11A2, ACOT8, PFKFB3, SLC67A2, KHDC1, PRKX, SYT11, SFRP4, ATAT1, MT3, BSDC1, MCM5, TUBB4A, DCTN4, CRK, PTGES3, SENP3,
MRPS26, XRCC2, DBF4, MICAL3, KTI12, ZNF567, INTS14, RNF220, POLR2D, ZMYM4, RALGAPA2, PTBP3, SLC31A1, GNA12, TMEM231, UAP1, RNF141, INPP5A, PDCD2L, TMPRSS6, GUCY1B1, OPTN, KLHDC4, MAPRE1, CDCA3,
UGT2B15, ZNF177, RPL5, KIRREL3, CYP2E1, COMMD9, CHRAC1, MALL, HLA-DPA1, SP3, MAGEF1, PITX1, OSTF1, SRGAP3, RSPO2, DPM3, KLHDC8B, TRPA1, ADGRL2, RUMY1, CEACAM21, CENPO, MICU1, SHBG, BCL2L14,
SLC25A36, F8, AKT3, APBA1, TNFSF13, PAICS, RMC1, CLDND2, GTPBP8, ZBTB26, PNMA2, HDAC2, ZFAND3, HPS4, SLC48A1, MICAL1, NUP133, CNP, TCF12, PPP2R5C, SIRT6, TENT4B, S100A8, SRSF6, C2CD3,
ADGRL1, RNF38, FOXD1, DAD1, SHISA2, FBXO28, SMCR8, FCHSD2, SEC61G, UNC5A, MTF2, CMPK1, POLR3C, YLPM1, CEP83, TMBIM1, VSIR, ZNF594, TASOR, ABCE1, DNAH8, FAM221B, ENTPD2, STAU1, TP53INP2,
P2RY13, ZNF783, LRFN4, TMPRSS13, PI4K2A, SCYL3, IGBP1, PRMT9, CDKL5, DICER1, HMBS, RMP64, LONP1, SNRPA1, TMX2, ZYG11B, CELF4, ZNF691, ZNF460, DGAT2, MAP3K21, WIZ, FCSK, TAOK3, CCDC163,
NELFA, CA2, OARD1, SIPA1L1, TRPM3, PBLD, TRIM14, PMVK, DDX39A, GADD45G, SIGIRR, USP14, ABL2, LAD1, AR, ZNF516, RPL15, IFNGR2, GRAMD1A, DNAAF4, JRKL, PSMB2, SCRIB, TCEAL4, TTLL1,
FBRSL1, SAXO6, LONRF2, ZDHHC8, NAA30, SENP8, PPP1R10, B3GNT2, GK, MRPS7, VIM, VPS50, KIF12, TMEM47, IQCN, AFF2, OLFM2, TELO2, POU4F1, PIERCE1, CEP57, ZNF33B, DPP3, KLK2, PRKAR1B
